endosomal vesicle fusion
Danio rerio, Gene Ontology annotations

The homotypic fusion of endocytic vesicles to form or add to an early endosome.

Identifier: GO:0034058
Synonyms: endosome vesicle fusion
Parent terms: is a vesicle fusion
Aspect: biological process
Evidence codes: IBA biological aspect of ancestor; IEA electronic annotation

Genes annotated directly (2):
- tgfbrap1 (transforming growth factor, beta receptor associated protein 1): involved in, IBA
- vps41 (VPS41 subunit of HOPS complex): involved in, IEA; IBA
